# TG(18:3(9Z,12Z,15Z)/20:4(5Z,8Z,11Z,14Z)/22:5(7Z,10Z,13Z,16Z,19Z))[iso6]

Organism: Homo sapiens
Source: Harmonizome dataset HMDB Metabolites of Enzymes
Set type: metabolite
Association: protein-metabolite associations by manual literature curation
Measurement: association by literature curation

Genes (26):
PLIN4 MOGAT1 LIPC LIPE MOGAT3 PNLIP PNPLA2 PNPLA4 APOC2 MGLL PLB1 PNLIPRP3 P4HB GPAT3 MTTP LPL DGAT2 CES1 LIPG PNPLA3 LIPF CEL PNLIPRP2 MOGAT2 DGAT1
PNLIPRP1

Link: http://www.hmdb.ca/metabolites/HMDB10515
